Organism: Homo sapiens
Source: miEAA, GO Annotations indirect mature

microRNAs (31):
- hsa-let-7e-5p
- hsa-miR-1180-3p
- hsa-miR-149-5p
- hsa-miR-186-5p
- hsa-miR-200a-3p
- hsa-miR-20a-5p
- hsa-miR-212-5p
- hsa-miR-24-3p
- hsa-miR-3189-3p
- hsa-miR-324-3p
- hsa-miR-324-5p
- hsa-miR-331-3p
- hsa-miR-346
- hsa-miR-361-5p
- hsa-miR-3663-5p
- hsa-miR-371a-5p
- hsa-miR-371b-5p
- hsa-miR-372-5p
- hsa-miR-373-5p
- hsa-miR-423-3p
- hsa-miR-4284
- hsa-miR-4423-5p
- hsa-miR-6131
- hsa-miR-615-3p
- hsa-miR-616-5p
- hsa-miR-6501-5p
- hsa-miR-6843-3p
- hsa-miR-6848-3p
- hsa-miR-744-3p
- hsa-miR-8057
- hsa-miR-92a-3p

microRNA set: proteasome storage granule (GO:0034515)
